Organism: Homo sapiens
Source: Harmonizome dataset COMPARTMENTS Text-mining Protein Localization Evidence Scores
Set type: cellular component
Association: protein-cellular component associations from automated text-mining of biomedical literature
Measurement: association by text-mining

Genes (166):
ABCA3, ABCA12, SFTPB, SFTPC, PROS2P, FLG, LORICRIN, IVL, NIPAL4, TMEM79, NKX2-1, SPINK5, SFTPD, GBA1, ALOX12B, ANXA7, CDSN, TGM1, KRTDAP, ACP3, ALOXE3, RAB38, CASP14, SFTA2, KLK7,
UGCG, DEFB4A, FGF7, ARMC9, TMEM45A, FOXA2, ECI1, ALDH3A2, CLIP2, A2ML1, LPCAT3, KLK5, AQP5, HPS1, ANXA2, LRBA, CAMP, CPM, KLK6, DEFB103B, FLG2, CTSH, PRDX6, CRTAC1, VPS33B,
F2RL1, SH3GLB2, DSG1, KRT80, LYZ, ACSM2A, CYP4F22, SC5D, SMPD1, DSC1, CTSV, CHKA, P2RX4, LAMP3, SCNN1A, GPHRB, GPHRA, ELOVL3, HRNR, PLA2G1B, LRRC38, GPAT2, ALB, STS, PPARA,
ALPG, ALPL, ALPP, ABCF2, PCTP, MAGEE1, RPTN, AATF, FASN, ABHD5, CTSD, IL1A, SCGB1A1, GLG1, SOCS5, RAB4B, DEFB103A, SNAP23, STX2, INS, SPRR3, ABCG1, NSF, MFSD8, PGC,
BPIFA1, ABCA1, CEACAM6, FA2H, DAND5, ADSL, ANXA8, GPR162, LAMP1, CST6, CYP4F2, CHPT1, CLIP1, IL33R, VDR, PLIN2, PDPN, FTL, FTH1, PZP, DSC3, SPAG11A, CYP27B1, MS4A2, PLBD2,
ABCA7, HIF3A, PCNA, SZRD1, PPARD, GPAT3, SPAG11B, BTG3, GNPAT, CEPT1, TGFB1, TCHH, HPS4, KRT16, PLIN4, BCS1L, CTSC, NAPSA, ELOVL4, EMP1, PLA2G5, SMPD2, CHAT, ATP6V0A1, GPAM,
CLDN18, LRRK2, AP3B1, NDST1, NPC1, ANXA4, EPCAM, SRCIN1, DUOX1, PODXL, UPF2, DUOXA1, CAV1, IFITM2, CD44, VEGFA

Gene set: lamellar body
A membrane-bounded organelle, specialized for the storage and secretion of various substances (surfactant phospholipids, glycoproteins and acid phosphates) which are arranged in the form of tightly packed, concentric, membrane sheets or lamellae. Has some similar properties to, but is distinct from, a lysosome. (Gene Ontology, GO_0042599)
